ion transport (GO:0006811)
Caenorhabditis elegans, WormEnrichr library GO Biological Process 2018

Set type: genes annotated to a Gene Ontology biological process

Genes (96):
- acc-1 (Acetylcholine-gated chloride channel subunit acc-1;Ligand-gated ion channel 50)
- acc-2 (Acetylcholine-gated chloride channel subunit acc-2)
- acc-3 (Acetylcholine-gated chloride channel subunit acc-3)
- acc-4 (Acetylcholine-gated ion channel acc-4;Ligand-Gated ion Channel)
- acr-10 (AcetylCholine Receptor)
- acr-11 (AcetylCholine Receptor)
- acr-12 (AcetylCholine Receptor)
- acr-14 (AcetylCholine Receptor)
- acr-15 (Acetylcholine receptor subunit alpha-type acr-15)
- acr-16 (Acetylcholine receptor subunit alpha-type acr-16)
- acr-17 (AcetylCholine Receptor;Neur_chan_memb domain-containing protein)
- acr-18 (AcetylCholine Receptor)
- acr-19 (AcetylCholine Receptor)
- acr-20 (AcetylCholine Receptor)
- acr-21 (AcetylCholine Receptor)
- acr-23 (Acetylcholine receptor monepantel-1;Betaine receptor acr-23)
- acr-24 (AcetylCholine Receptor)
- acr-25 (AcetylCholine Receptor)
- avr-14 (Ig-like domain-containing protein;Neurotransmitter-gated ion-channel ligand-binding domain-containing protein)
- avr-15 (Ig-like domain-containing protein;Neurotransmitter-gated ion-channel transmembrane domain-containing protein)
- cima-1 (Major facilitator superfamily (MFS) profile domain-containing protein)
- cup-4 (Acetylcholine receptor-like protein cup-4)
- eat-2 (Neuronal acetylcholine receptor subunit eat-2)
- eat-4 (Major facilitator superfamily (MFS) profile domain-containing protein;putative vesicular glutamate transporter eat-4)
- egl-36 (Potassium voltage-gated channel protein egl-36)
- exp-1 (Gamma-aminobutyric acid receptor exp-1)
- gab-1 (Gamma-aminobutyric acid receptor subunit beta)
- glc-2 (Glutamate-gated chloride channel subunit beta)
- glc-4 (Glutamate-gated ChLoride channel)
- gon-2 (LSDAT_euk domain-containing protein;Transient receptor potential channel)
- lev-1 (Acetylcholine receptor subunit beta-type lev-1)
- lev-8 (AcetylCholine Receptor)
- lgc-1 (Neur_chan_LBD domain-containing protein)
- lgc-20 (Neurotransmitter-gated ion-channel ligand-binding domain-containing protein)
- lgc-21 (Neurotransmitter-gated ion-channel ligand-binding domain-containing protein)
- lgc-23 (Acetylcholine receptor-like protein cup-4)
- lgc-24 (Acetylcholine receptor-like protein cup-4)
- lgc-25 (Acetylcholine receptor-like protein cup-4)
- lgc-26 (Acetylcholine receptor-like protein cup-4)
- lgc-27 (Neurotransmitter-gated ion-channel ligand-binding domain-containing protein)
- lgc-28 (Acetylcholine receptor-like protein cup-4)
- lgc-29 (Neurotransmitter-gated ion-channel ligand-binding domain-containing protein)
- lgc-30 (Neurotransmitter-gated ion-channel ligand-binding domain-containing protein)
- lgc-31 (Neur_chan_memb domain-containing protein;Neurotransmitter-gated ion-channel transmembrane domain-containing protein)
- lgc-32 (Neurotransmitter-gated ion-channel ligand-binding domain-containing protein)
- lgc-34 (Neurotransmitter-gated ion-channel ligand-binding domain-containing protein)
- lgc-35 (Gamma-aminobutyric acid receptor subunit beta)
- lgc-36 (Ligand-Gated ion Channel)
- lgc-37 (Ligand-Gated ion Channel)
- lgc-38 (Gamma-aminobutyric acid receptor subunit beta)
- lgc-39 (Ligand-Gated ion Channel)
- lgc-4 (Ligand-gated ion channel 4)
- lgc-40 (Ligand-Gated ion Channel)
- lgc-41 (Ligand-Gated ion Channel)
- lgc-42 (Ligand-Gated ion Channel)
- lgc-43 (Neurotransmitter-gated ion-channel ligand-binding domain-containing protein)
- lgc-44 (Neur_chan_LBD domain-containing protein)
- lgc-45 (Ligand-Gated ion Channel)
- lgc-46 (putative ligand-gated ion channel 46)
- lgc-47 (Ligand-gated ion channel 50)
- lgc-48 (Ligand-gated ion channel 50)
- lgc-49 (Ligand-Gated ion Channel)
- lgc-5 (Neurotransmitter-gated ion-channel ligand-binding domain-containing protein)
- lgc-50 (Ligand-gated ion channel 50)
- lgc-51 (Ligand-Gated ion Channel)
- lgc-52 (Ligand-gated ion channel 50)
- lgc-53 (Neur_chan_memb domain-containing protein)
- lgc-54 (Ligand-Gated ion Channel)
- lgc-55 (Ligand-Gated ion Channel)
- lgc-56 (Ligand-Gated ion Channel;Ligand-gated ion channel 50)
- lgc-57 (Glycine receptor subunit beta-type 4)
- lgc-58 (Ligand-Gated ion Channel)
- lgc-6 (Neurotransmitter-gated ion-channel ligand-binding domain-containing protein)
- lgc-7 (Ligand-Gated ion Channel)
- lgc-8 (Ligand-Gated ion Channel)
- lgc-9 (Neurotransmitter-gated ion-channel ligand binding domain protein)
- mod-1 (Serotonin-gated chloride channel mod-1)
- pbo-5 (Proton-gated ion channel subunit pbo-5)
- pbo-6 (Proton-gated ion channel subunit pbo-6)
- slc-17.1 (Sialin)
- slc-17.2 (putative transporter slc-17.2)
- slc-17.3 (putative transporter slc-17.3)
- slc-17.4 (Major facilitator superfamily (MFS) profile domain-containing protein)
- slc-17.5 (Major facilitator superfamily (MFS) profile domain-containing protein)
- slc-17.6 (MFS domain-containing protein;Major facilitator superfamily (MFS) profile domain-containing protein)
- slc-17.7 (Major facilitator superfamily (MFS) profile domain-containing protein)
- slc-17.8 (Major facilitator superfamily (MFS) profile domain-containing protein)
- slc-17.9 (Major facilitator superfamily (MFS) profile domain-containing protein)
- unc-38 (Acetylcholine receptor subunit alpha-type unc-38)
- unc-49 (Gamma-aminobutyric acid receptor subunit beta;Neur_chan_memb domain-containing protein;Neurotransmitter-gated ion-channel ligand-binding domain-containing protein;Neurotransmitter-gated ion-channel transmembrane domain-containing protein;uncharacterized protein)
- unc-63 (Acetylcholine receptor subunit alpha-type unc-63)
- unc-7 (Innexin;Innexin unc-7)
- unc-8 (Degenerin unc-8)
- unc-9 (Innexin;Innexin unc-9)
- vglu-2 (Major facilitator superfamily (MFS) profile domain-containing protein)
- vglu-3 (putative vesicular glutamate transporter vglu-3)
